Transcription factor: ZNF25 (zinc finger protein 25)
Species: Homo sapiens
Database: ChEA3 tissue library, liver
Content: genes co-expressed with the factor in samples of this tissue

Co-expressed genes (300):
VAMP4, CSNK1G3, HECA, LCA5, ZMYND11, MSRB3, RASA3, STON1, PXK, COPS2, BNIP2, AKT3, SERINC3, BCAP29, FHL1, ATL3, WDR47, CYBRD1, ACAP2, HBP1, PLXDC2, CSGALNACT2, RAB33A, CGGBP1, SH3GLB1,
ZBTB14, CASS4, JAM3, TGFB1I1, TARS3, ANTXR2, PDGFC, PEAR1, RSBN1, MIOS, AZIN1, RFLNB, SMARCA2, MIER1, PPP3CB, POLR2M, SAMD14, LOXL3, RANBP9, ACVR1, LRP12, LDLRAD3, ELK3, ZEB1, DENND4C,
RHOQ, SPARC, DPP8, KATNAL1, CFAP58, BNIP3L, HDAC9, SLFN12, JAK2, ARB2A, TENT2, NGLY1, MMP2, ZNF540, PTPN12, SMIM3, FYTTD1, ADAMTS2, SYT11, RAB31, STK38L, PRKD3, HTRA1, DDR2, RBM18,
LIMS4, CCSAP, TTC39B, ZNF461, TOGARAM1, CDH13, DNAH10, DDX24, MAP3K5, PCGF5, MSANTD3, CHSY1, OSTM1, DCN, MINDY3, FAP, PANX1, CDK17, P4HA3, TWSG1, SPOCD1, CCDC82, SHOC2, PCDHGA12, S1PR3,
DSE, ZNF569, RAP1GDS1, MILR1, QTMAN, PHF21A, GNPDA2, LTBP1, CYRIA, DYM, MEF2A, AZI2, GLIPR2, HACE1, NEK1, TTLL7, LAYN, RNF24, LEPROT, NEK7, CYLD, STXBP3, SLFN5, ZMYM5, VWFP1,
ITGB3, TWIST1, ZNF12, INHBA, PRR16, IFT46, PHTF2, RLF, MTPN, RFX3, WDR26, RASA1, PDGFRA, IRAK4, SLC44A2, PTPRA, JAM2, NIPSNAP3B, PRIMPOL, TCF12, PPM1A, DIXDC1, ANTXR1, CEP44, LZTFL1,
TEK, PTGS1, TSHZ3, CDK2AP1, GFPT2, GTF2A1L, CDK19, CALHM5, SPRED1, ARHGAP31, BBS9, CARF, RMP64, IRAK3, ABI1, IGFBP5, HMGN1P13, DCTN4, CFAP36, ITGBL1, LIMS3, PCYOX1L, CLIC4, ZNF24, KCNIP4,
PDGFD, TPP2, CREBRF, OXTR, GNAQ, GUCY1A1, GALNT15, TGFBR2, COL8A1, CLMP, CCDC92, VTI1B, HECTD2, XYLT1, ATP5PBP5, F2R, CRBN, LRRC8C, STRN, BTBD1, UBASH3B, ZNF365, CDC16, DPY19L1, TRIQK,
ZFPM2, JCAD, RUFY2, WDR41, LRRC23, PGM2L1, PPP1R18, PAFAH1B1, PAICSP1, LYST, MAPK10, LHFPL6, RNF11, ZBTB1, MYNN, CLEC1B, TBC1D23, KLF7, RAB23, PHF20, ZNF654, NAV1, CUL4B, C1QTNF7, NIN,
UHRF2, CACNA2D1, FLI1, MOB1A, MAP4K5, DHX40, GTF2A1, DGKI, SECISBP2L, BCL2L2, DDX3Y, CCN4, TGFBI, CEP120, PLCB4, IPO11, MAML2, RECK, SKAP2, NAP1L5, LNPK, KCTD10, RECQL, MAT2B, APOBEC3C,
GABRA1, MYL9, FMNL3, ZMYM6, VAMP7, EVI2A, TBC1D15, KCTD9, RAB8B, SAV1, PRKAR1A, KCTD20, CFAP96, PRKG1, ZNF354C, L3MBTL3, NLGN4Y, RCBTB2, PKIG, BMP6, ASAH1, RHOJ, EIF1, METTL4, PKIA,
VIM, SASH1, KCNK2, ZNF227, KLHL28, USP4, VEPH1, GDAP1, HLA-E, HOXB2, DDHD2, HRH1, MBNL1, QKI, PAPPA, FBXO32, SAMTOR, GEM, USP33, AP1S2, PTGER3, GNA13, BRINP2, DGKH, COL6A3
